# TIGD3 (tigger transposable element derived 3)

Organism: Homo sapiens
Source: ChEA3, ARCHS4 co-expression library
Content: the 300 genes whose expression follows the factor's most closely across public RNA-seq samples

Co-expressed genes (300):
TSPY14P, ABTB1, CXCR1, TNFRSF10C, ZDHHC18, CXCR2, CEACAM3, NFAM1, ICAM3, ADGRE3, MYO1F, MMP25, CSF3R, FPR1, WAS, GLT1D1, R3HDM4, NADK, FRAT1, PHOSPHO1, RASGRP4, ARRB2, FAM157A, FCGR3B, ADGRG3,
SPI1, FPR2, ATG16L2, CFP, LRRC25, FRAT2, MBOAT7, MNDA, XPO6, ADAM8, P2RY13, YPEL3, MSRB1, DPEP2, LILRB3, DOK3, GMIP, GPSM3, FFAR2, HLA-C, IFITM2, FMNL1, CCR3, VASP, NCF1,
NCF1C, HCG27, VNN2, LILRA2, SMAP2, HCK, NCF1B, NCF4, SECTM1, NCF2, ADGRE5, SIRPB2, FGD3, SIGLEC5, SHKBP1, LSP1, EFHD2, S1PR4, CYTH4, CORO1A, MOB3A, HLA-B, IMPDH1, PTAFR, SLC12A9,
SIRPB1, PROK2, RARA, JAML, FGR, ZNF467, C5AR1, MXD1, RGS14, ARHGAP45, LILRA6, ALOX5, FLOT2, GRK2, SLC45A4, CPPED1, HRH2, LIMD2, ARAP1, TLR8, ARHGAP27, SELL, SAP25, NBEAL2, ABCA7,
MED25, RASSF2, ARHGAP30, CCDC88B, AKNA, PPP1R18, HLA-E, LFNG, B3GNT8, GNAI2, GRK6, SIPA1, PIK3CD, EVI2B, LILRA1, LILRA5, PILRA, RIN3, STK40, SLC25A39, GCA, CSK, OXER1, TXNIP, DYSF,
MEFV, ZYX, PHC2, FKBP8, OSCAR, AQP9, IL6R, LRP10, APOBEC3A, ZBTB7B, CHST15, HCLS1, SIGLEC14, HLA-A, PLCB2, PLPPR2, LITAF, CYP4F3, FCGR3A, LILRB2, TNFRSF1A, MAP3K3, THEMIS2, CD37, RAC2,
LRCH4, ARHGAP25, PTPN6, FOLR3, RGS19, H3-3A, SBNO2, NLRP12, TFEB, LYN, CMTM2, DHX34, TCIRG1, DENND3, IL17RA, ITGAX, PADI4, PREX1, CSF2RBP1, KLF2, RHOG, ALPL, UNC13D, RAB43, ITGB2,
RNF166, SH3BP1, RASGRP2, NFE2, CSF2RB, TNFRSF1B, PSD4, STAT6, ARHGEF1, PPM1F, PBX2, S100A9, RPS6KA1, CD300LB, ARAP3, CNN2, PRKD2, GYPC, TLR6, PGLYRP1, AP5B1, CYBA, TMEM154, PSTPIP1, ANKRD13D,
ARHGAP4, TREML2, LPAR2, RXRA, OR52K3P, TBC1D10C, NLRP6, SSH2, FCN1, COTL1, PANX2, NTNG2, PLBD1, CLEC7A, STK10, SHISA5, RIPOR2, GNB2, LST1, TGFB1, TYK2, SEC14L1, STAT5B, TLR9, NHSL2,
PRKCD, PRAM1, INKA2, NATD1, NLRC4, SLC6A6, SELPLG, KCNE3, GPBAR1, BST1, ACAP1, TREML5P, LIMK2, TRANK1, LCP1, CEACAM4, CTSS, MARK2, MAP3K11, TLE3, WDTC1, ADGRE2, RNF24, FCHO1, RAB24,
APBB1IP, TLR1, CD300LF, FAM78A, PRSS33, XKR8, OGFR, PPP1R9B, NIBAN1, LAPTM5, PLEKHO2, WIPF1, SASH3, RGL2, CSNK1G2, SOWAHD, PXN, SIGLEC9, OAZ1, RNF149, PARVG, HK3, PACS1, DEF6, ELF4,
ITM2B, NLRP1, PLXNC1, CTDSP1, SH2D3C, STXBP2, TYROBP, CORO7, SLC25A37, MX2, TREM1, UBALD2, REM2, TECPR2, SH3BP5L, SLC44A2, TSC22D4, DEF8, DMTN, HSH2D, MCL1, OPRL1, NUAK2, SEMA4D, IQSEC1
